Organism: Homo sapiens
Source: Harmonizome dataset GO Biological Process Annotations 2025
Set type: biological process
Association: gene-biological process associations from curated gene annotations
Measurement: association by literature curation

Genes (11):
ATP7B, SLC31A2, STEAP4, ATP7A, SLC11A2, CUTC, COX17, SLC31A1, STEAP2, STEAP3, ATOX1

Set: copper ion transport
The directed movement of copper (Cu) ions into, out of or within a cell, or between cells, by means of some agent such as a transporter or pore. (Gene Ontology, GO_0006825)
Link: http://amigo.geneontology.org/amigo/term/GO:0006825
